Organism: Caenorhabditis elegans
Source: Gene Ontology annotations
Aspect: molecular function
Evidence codes: ISS sequence or structural similarity

Genes annotated directly (1):
- catp-8 (putative manganese-transporting ATPase catp-8): enables, ISS PMID:32905774

Further genes annotated to more specific terms (10):
- C47G2.3 (Mitochondrial import inner membrane translocase subunit tim-22)
- sec-61.A (Translocon Sec61/SecY plug domain-containing protein)
- sec-61.G (Protein transport protein Sec61 subunit gamma)
- sec-62 (Translocation protein SEC62)
- timm-17B.1 (putative mitochondrial import inner membrane translocase subunit tim-17B.1)
- timm-17B.2 (Translocase, Inner Mitochondrial Membrane)
- timm-23 (Mitochondrial import inner membrane translocase subunit TIM23)
- tomm-22 (Mitochondrial import receptor subunit TOM22 homolog)
- tomm-40 (Mitochondrial import receptor subunit TOM40 homolog)
- tomm-70 (Mitochondrial import receptor subunit tomm-70)

GO term: protein transporter activity
Directly binding to a specific protein and delivering it to a specific cellular location.
Identifier: GO:0140318
Parent terms: is a transporter activity
Child terms with annotated genes: transmembrane protein transporter activity (10)
